Disease: hyperkalemic periodic paralysis
Species: Saccharomyces cerevisiae S288C
Database: Alliance of Genome Resources disease annotations
Description: An autosomal dominant familial disorder which presents in infancy or childhood and is characterized by episodes of weakness associated with hyperkalemia. During attacks, muscles of the lower extremities are initially affected, followed by the lower trunk and arms. Episodes last from 15-60 minutes and typically occur after a period of rest following exercise. A defect in skeletal muscle sodium channels has been identified as the cause of this condition. Normokalemic periodic paralysis is a closely related disorder marked by a lack of alterations in potassium levels during attacks of weakness. (Adams et al., Principles of Neurology, 6th ed, p1481)
Identifier: DOID:14451
Synonyms: adynamia episodica hereditaria; Adynamia Episodica Hereditaria with or without Myotonia; Familial Hyperkalemic Periodic Paralysis; Gamstorp Disease; Gamstorp Episodic Adynamy; HYPERKALEMIC PERIODIC PARALYSIS TYPE 1
Parent terms: is a familial periodic paralysis
Evidence codes: IEA electronic annotation

Associated genes (1):
- CCH1 (calcium channel protein CCH1): implicated via orthology, IEA based on SCN4A (Hsa), Scn4a (Mmu)
